Organism: Escherichia coli K-12 MG1655
Source: iModulonDB, dataset precise1k
Method: independent component analysis of an RNA expression compendium
Expression variance explained: 0.18%

Member genes:
- csgB (b1041): curlin, minor subunit [Function unknown]
- csgA (b1042): curlin, major subunit [Function unknown]
- csgC (b1043): inhibitor of CsgA amyloid formation [Cell wall/membrane/envelope biogenesis]
- rhaT (b3907): rhamnose/lyxose:H(+) symporter [Amino acid transport and metabolism]
- yjbT (b4620): PF17089 family protein YjbT [Function unknown]

iModulon: Curli-2 iModulon
Regulator: RpoS and FliZ and CpxR and CsgD and BtsR
Function: Curli secretion and assembly
Category: Uncharacterized
Overlap with the known regulon: precision 60%, recall 43%
